Cell type: Enteric neurons
Species: Homo sapiens
Database: PanglaoDB
Organ: GI tract
Germ layer: Endoderm

Canonical markers (6):
CARTPT, CCK, GAL, NMU, TAC1, VIP

Other markers (63):
AHDC1, ARHGAP26, ARHGEF28, ASTN1, ATF5, CACNA1B, CACNA1E, CASZ1, CELF6, CHRNA3, CYB561, CYTH3, DMKN, EFNA5, EML5, FBXO7, FILIP1, FLOT2, FSTL5, GCNT2, GFRA2, GOLGA7B, GPR22, HAND2, HIVEP3,
HOXA5, HOXB4, HOXB5, IGF2BP3, JPH3, LIX1, MAP6, MFSD6, MYL1, PARVA, PHOX2B, PIK3CA, PIRT, PLCE1, PLEKHA5, PPP2R5B, RET, RGMB, RGS3, SCN3A, SCN7A, SLC10A4, SLC18A3, SLC5A7, SLC7A14,
SNX21, STXBP5, TAFA1, TAFA5, TLX2, TM4SF4, TOX, TSHZ1, TTBK2, TUB, VEZT, VSTM2L, ZDHHC2
